calcium-dependent cell-matrix adhesion
Homo sapiens, Gene Ontology annotations

The binding of a cell to the extracellular matrix via adhesion molecules that require the presence of calcium for the interaction.

Identifier: GO:0016340
Parent terms: is a cell-matrix adhesion
Aspect: biological process
Evidence codes: IEA electronic annotation

Genes annotated directly (1):
- DAG1 (dystroglycan 1): involved in, IEA
